# Viral_Cairo08_16genes_UpRegulated

Organism: Homo sapiens
Source: GeneSigDB
Tissue: Viral
Study organism: Human
Platform: affy_U133A
Source paper: PMID 19061838, TableS4a1

Table S4a. GSEA: Rank-ordered list of upregulated genes associated to ?-catenin mutations in hepatocellular carcinoma according to Stahl et al (2005) and Boyault et al (2007) in hepatoblastoma versus non-tumor liver. Stahl et al related gene setÿ: Enrichment score (ES) = 0.81  normalized enrichment score (NES) = 1.64  FDR = 0.041  p = 0.021. RMS = ranked metric score. RES = running enrichment score; it measures the enrichment score at this point in the ranked list of genes.  CE= core enrichment. The subset of genes with a Yes value contributes predominantly to the enrichment result.

Genes (16):
- CSRP2 (cysteine and glycine rich protein 2)
- FABP4 (fatty acid binding protein 4)
- GLUL (glutamate-ammonia ligase)
- GSTM4 (glutathione S-transferase mu 4)
- H1-2 (H1.2 linker histone, cluster member)
- LGR5 (leucine rich repeat containing G protein-coupled receptor 5)
- MERTK (MER proto-oncogene, tyrosine kinase)
- MME (membrane metalloendopeptidase)
- NPR2 (natriuretic peptide receptor 2)
- RHBG (Rh family B glycoprotein)
- RNF43 (ring finger protein 43)
- SLC13A3 (solute carrier family 13 member 3)
- TBX3 (T-box transcription factor 3)
- TRIB2 (tribbles pseudokinase 2)
- TUBB (tubulin beta class I)
- WIF1 (Wnt inhibitory factor 1)
